Transcription factor: FOXL1 (forkhead box L1)
Species: Homo sapiens
Database: ChEA3 tissue library, liver
Content: genes co-expressed with the factor in samples of this tissue

Co-expressed genes (300):
FOXD1, TBX2, RGMB, GREM1, TRHDE, PIANP, ANO4, LPAR1, FOXF1, CHRM2, TPM2, CORO2B, ZNF469, SMIM43, PPM1AP1, RP11-404P21.8, ACTG2, MAP1A, NALF1, TWIST2, GJA3, PXDN, TAGLN3, CHN1, GLI2,
CAMK1G, DKK3, TMEM35A, UCHL1, GALNT5, MARCHF4, CD44, SYT11, AK5, EPHB2, CSDC2, CLIP3, SYNC, LTBP2, ITGA2, AC008522.1, COL1A1, FGF2, FMN2, BDKRB1, HOXB5, SMAD3, CEND1, INA, TIMP2,
LOXL1, GLT8D2, RTN4, F2RL2, NTM, FRMD6, APCDD1L, SHANK1, PALLD, PARVA, PLPPR4, TWSG1, LRRC17, BDKRB2, PEA15, PAMR1, SFRP1, LGALS1, BDNF, SOCS5, PRSS12, CTHRC1, ALDH1L2, LTBP1, WNT5B,
EDIL3, TBX5, RGS20, DNAI3, PDE5A, SHC3, ITGB1, SEPTIN11, CACNG7, ABCC1, TRBV5-8, CBARP, TRPA1, WLS, MDGA1, TRIM62, FMN1, EYA4, PCDHGC3, MYLK, NPPC, CALU, TAGLN, PCDHGA12, PCDHGA11,
C11orf87, GAS6, PCDHGB5, COL12A1, FGF5, CDKN1A, GPR176, AL022397.1, COL6A1, TSHZ3, TUBA1A, ANXA5, FAM131B, TNFRSF11B, NES, C14orf132, DIRAS1, ADAM19, MYL9, SCARA3, PRDM8, SEMA7A, DDR2, MICAL2, EMILIN1,
MTCL3, PCDH18, EFEMP2, LRRN4CL, RP11-989E6.13, FZD6, FAP, TMTC1, GPSM1, ATP6V0CP3, KCNK2, TMEM158, CKAP4, KITLG, F2R, HIC1, MAMDC2, SIX1, NID2, HRH1, NIPAL3, MRGPRF, ADAMTSL1, RPL7AP28, ARMC9,
ARHGAP23, AC006987.4, CSPG4, PAPPA, RP11-598D12.4, EHD2, SLC20A1, CNTNAP1, GLIS1, KIRREL1, ADGRB2, RAI14, LAYN, TMEM237, SH3PXD2A, TCEAL7, SLC6A15, SCN9A, NCS1, VASN, TPBG, VEGFC, TRAM2, FHOD1, LOXL2,
SGCB, CDH13, IL11, HOXB6, FAIM2, MAP4, UACA, KIRREL3, REEP2, ADGRA2, RP11-64K10.1, PCDHGB7, GDF5, AXL, ADAM9, CNIH2, LCE2A, CAVIN1, FZD2, NAV1, NXPE3, SV2A, TPM4, HBEGF, LZTS1,
SYDE1, PGM5P4, PCDHGA4, FZD7, CLIC4, PCDHGB3, PRKCA, RP11-466G12.2, NUDT11, COL5A2, CPT1C, NFIX, DZIP1, P3H3, SIX4, RP11-178C3.8, CHPF2, POPDC1, SNCB, ACTR3P2, SGIP1, AFAP1, FOXC2, IGFBP6, NRP1,
KRTAP1-5, ACTN1, H1-9P, NACAD, ADAMTS14, C8orf48, COL1A2, CAVIN4, GPX8, KIAA0408, IFNE, PDLIM4, CAVIN3, FSTL1, HMGA1P1, INSYN2B, SNPH, CD248, HTR7P1, CSRP1, IFNWP19, PCDHGA7, SCARF2, VAT1L, RP11-579D7.8,
UQCRFS1P2, PDE1C, RP11-1166P10.1, UBTD1, SMURF2, HSPB6, RPL41P2, TRBV12-4, PKD2, NRK, ULBP3, CLUHP10, MYLKP1, PKM, RRAD, FJX1, CDK15, SACS, RP11-73M18.2, COL16A1, ARHGEF17, ZEB1, ARMCX2, GNA12, GYG1,
FKBP9, NSF, TNFRSF19, SEPTIN2, HOXA5, GS1-184P14.2, HMGN2P3, PRNP, LARP6, PYGO1, DSEL, HMGN2P6, CACNA2D1, TENM4, TUSC3, PDCD1LG2, COL6A3, IL12A, SPRED3, MMP14, LRP11, SEMA3A, EPB41L2, DRP2, ARSJ
